Organism: Homo sapiens
Source: Harmonizome dataset GO Molecular Function Annotations 2023
Set type: molecular function
Association: gene-molecular function associations from curated gene annotations
Measurement: association by literature curation

Genes (12):
HTD2, HSD17B4, ECHDC3, HACD2, HACD1, AUH, HACD3, EHHADH, HADHB, HADHA, HACD4, ECHS1

Gene list: enoyl-CoA hydratase activity
Catalysis of the reaction: (3S)-3-hydroxyacyl-CoA = trans-2-enoyl-CoA + H2O. (Gene Ontology, GO_0004300)
Link: http://amigo.geneontology.org/amigo/term/GO:0004300
